Organism: Arabidopsis thaliana
Source: Gene Ontology annotations
Aspect: biological process
Evidence codes: IBA biological aspect of ancestor

Genes annotated directly (2):
- AT2G32600 (hydroxyproline-rich glycoprotein family protein): involved in, IBA
- ELF9 (RNA binding (RRM/RBD/RNP motifs) family protein): involved in, IBA

GO term: U2-type prespliceosome assembly
The aggregation, arrangement and bonding together of a set of components to form an U2-type prespliceosome.
Identifier: GO:1903241
Synonyms: major prespliceosome assembly; major prespliceosome formation; U2-type prespliceosome formation
Parent terms: is a spliceosomal complex assembly
